# isolated growth hormone deficiency type II

Organism: Mus musculus
Source: Alliance of Genome Resources disease annotations
Evidence codes: IEA electronic annotation; TAS traceable author statement

An isolated growth hormone deficiency characterized by autosomal dominant inheritance of low but detectable levels of GH1 resulting in variable degrees of dwarfism which are responsive to growth hormone therapy that has material basis in dominant negative mutations in the GH1 gene on chromosome 17q23.3.

Associated genes (1):
- Gh (growth hormone): implicated, TAS (Gh<Sma1>) PMID:14726450 | implicated via orthology, IEA based on GH1 (Hsa)

Identifier: DOID:0060872
Synonyms: autosomal dominant isolated somatotropin deficiency; congenital IGHD type II; congenital isolated GH deficiency type II; congenital isolated growth hormone deficiency type II; IDIOPATHIC GROWTH HORMONE DEFICIENCY TYPE II; IGHD2
Parent terms: is a isolated growth hormone deficiency
